Gene set: SG in rostral perirhinal cortex
Species: Homo sapiens
Database: Harmonizome dataset Allen Brain Atlas Prenatal Human Brain Tissue Gene Expression Profiles
Set type: tissue
Association: gene-tissue associations by differential expression of gene across tissues
Measurement: gene expression by microarray

High expression (1644):
LINC01120, FLT1, FHL5, TBX18, ANXA13, GARIN1B, UGT2B10, SEC14L5, LPAR6, TRIM44, APOL2, TNS3, PPP1R14A, CCDC9B, CD34, GOLGA6L9, LINC00671, TUBA3C, NME8, ECM1, PRAMEF7, LPAR1, UCMA, FAM162B, ADCY4,
ZNF321P, SPTA1, CXCL12, GLYCTK, ZEB1, ICAM2, PTPRB, TMEM204, USHBP1, PLN, LEUTX, ADGRF5P2, TINAG, DMRTC2, FBXW4, LOC100131294, SGCA, LOC653513, FBXW4P1, ADGRL4, MFSD2A, NOTCH2NLA, DEGS2, CXCR4, BMX,
PHAF1, FOXS1, ROBO4, TBX1, CCM2L, UGT2B7, IL3RA, MTF1, CPED1, EGFL8, IL17B, TRIM38, FAM124B, SAP18, SLC38A5, HIGD1B, RERGL, HNRNPA3P1, CD1C, COL4A1, CRTAP, CCL13, TIFAB, VWA5B2, TFPI2,
TRIM64B, APOA5, PGA3, SCML2, ZG16B, SEPTIN7P2, LAMA2, DYNC1LI2, EFNA1, PAAF1, IFI44L, TSR2, TBX6, TNFRSF11A, ARL11, ABHD14B, GAB3, TIE1, RASGRP3, PAIP2B, H2BC13, ADGRF5, CLDN5, ITIH5, ERG,
TM4SF18, EGFL7, TBCEL, H2BC7, APCDD1, TAGLN, RAB13, MIR155HG, DPPA4, HLA-E, GIMAP5, PTGFR, VAMP5, APOL4, C16orf89, ARRDC4, RCSD1, H2BC6, MGC39545, ERO1B, FOXF2, PAQR5, C19orf38, VNN2, CDH5,
SERPINH1, MTERF4, MYCT1, LEKR1, AOC3, PGPEP1, MS4A6E, OTUD1, A2M, VIRMA, OR2V2, SCGN, CD14, GXYLT1, S100A12, THADA, SRARP, GMFG, CAPN12, CCRL2, CLEC3B, RIC1, H2BC14, PROCR, IL32,
SHC1, S100A11, HEYL, TRIM41, EMP1, SPATA31C1, NIBAN1, CTSL3P, GOLGA6L5P, H2BC9, TLR6, PRRX1, SLC39A8, AGR2, RRAS, RETN, FRMD6, GIMAP7, CTHRC1, GLIS3-AS1, ARHGAP9, NMRK1, CYTL1, JAML, EDN1,
CYP3A4, LCN2, UBE2J1, ABCG2, ECSCR, STING1, ERP27, TEK, ZNF366, RNASE1, CMTM7, TGFBR2, PAQR6, WIPI1, TCN2, BMP6, SRGN, SLC24A1, FLVCR2, MYOC, RAI14, CASP4, LOXL2, SLC38A11, GZMA,
FLI1, ST6GALNAC1, FOXL2, TBC1D4, C1QA, FCGRT, FBL, MS4A4A, CA4, GTSF1, DISP3, PECAM1, ITM2A, TNFSF10, GPR65, PSMB10, GIMAP1, ARHGAP29, GIMAP4, SEPTIN7, IGFBP1, ZNHIT6, TPM2, CMKLR1, PURA,
C1orf54, HSPA12B, HHATL, ART4, FGR, ETS1, EDN3, DRD3, CALHM5, CASP10, CAPZA1, SLC7A5, CD163, SPATA31E1, CTSK, TMEM37, TPM4, TMEM88, FOLR2, BMPER, ESAM, GPD1, RNF144B, EMCN, TNN,
APLNR, STAP2, NFKBIA, DOCK6, OR51E1, CETP, IFITM1, CFHR3, ZNF22-AS1, MYH11, HLA-B, SAMD4A, OLFML3, FN1, H2BC26, CFH, RHAG, GIMAP2, SH3TC1, KIF1C, APOL3, SLC22A6, COLEC12, FAP, CDH26,
SCGB3A1, PCDHGB7, RIPOR2, S1PR4, PPIAL4A, DRAM1, TMT1B, SLC16A3, RXRA, NCF2, ABCA9, GIMAP8, SULT1B1, VWF, C1QTNF3, LINC00619, ECM2, FBLN2, GPBAR1, FBN2, CRISP1, TM4SF1, PLCL1, SLC6A13, ACP5,
PLAC9, MLKL, CLIC2, SUSD3, ZNF536, COPZ2, CARD6, S100A4, ASB9, GJB2, RNF43, CHP2, CAMP, C3AR1, RGS5, PDGFRB, ZFP36, NUDT16, A4GALT, KDELR3, MYL3, H2BC10, PLB1, TMEM236, C1S,
SLC2A1, GJA4, INSM2, RASL12, CCL8, TIMD4, VSTM2A, CTSL, CXCL16, EDNRA, EIF3K, CRIPTO, LYLDT1, ZBED2, CAV1, CASP5, CGNL1, BCL6B, CYTOR, NID2, HES2, EGFLAM, LOC554174, PMEL, ZNF671,
TLR4, HIC1, LOC493754, KANSL1-AS1, ELF4, FAM20A, KCNE4, QPRT, PCDHGA8, RFPL4A, HTRA3, EYA1, UNC5B, IFI44, KCNJ8, STOM, REDIC1, TGFBR3, SLC13A1, SAMD3, TMEM255B, METTL24, TRIM34, MGST2, TAMALIN,
SCARA5, SELENOV, IL2RG, VGLL4, SULT1E1, SREK1, SPAG4, SLC47A1, PLEKHO2, LYVE1, SERPIND1, PPP1R3C, IFITM2, ABCA6, PRDM1, ANP32BP1, FOXC1, TEN1, TPCN1, SEMA3G, LINC00926, H2BC5, EVA1B, ZCCHC24, DNAJC3,
JUNB, FOXD2, FOXR2, SLC13A3, OSTF1, SLCO2A1, SLC3A2, ITPRIPL2, PCOLCE, CAVIN3, CYLC2, UGT2B28, LILRA6, OR8G1, BMP5, DAB2, DOCK2, LOC391722, PHLDB2, PSMB8, ANGPTL4, LXN, AFAP1L1, RHOD, STAB1,
BRI3, SPON2, H2BC17, HLA-F, SOX17, OR4P4, SYNJ2BP, TNFSF18, SIDT1, CCL2, OGN, TYROBP, NDUFB10, HHEX, PSMA7, SELE, DSP, HCAR1, GOLGA6L1, HTR3A, PAPSS2, LYL1, GBP4, OAS1, ADGRD2,
RGN, PDE6A, CD300LF, GADD45B, EPAS1, ERBB4, SIX1, TMC6, ANKRD16, NID1, SGCD, ERLEC1, SLC43A1, MAN1A1, PPIB, COL1A1, NUPR1, RAB7B, TXNDC15, DAAM2, SP8, ALDH1A2, GJB6, P2RY14, MYL5,
DNASE1L1, MYOZ3, WNT5A, LOC729305, THSD1, DEFA4, TCEAL5, HPGDS, ACTG2, H2AJ, MIR4435-2HG, STYXL2, EMILIN2, PLD1, RDH10, ADAM12, ADORA2A, CCK, TBX2, VWA2, HTR1F, GGT5, OAF, MCC, CTSLP6,
HLA-DPA1, LY96, MPZL2, OR7E5P, VNN1, MAX, NBPF11, MRC1, OSR1, MAPKAPK2, FGL2, SLC35D1, L1TD1, UGT2B17, FBN1, CD248, SMAD6, TNNI2, CYSLTR1, HNRNPH3, SH3PXD2A, CD28, CD93, OLFML1, TBX15,
FOXD2-AS1, CTAGE15, PCDH18, FXYD5, RNF181, MAF, ST6GALNAC2, MRGPRF, SSUH2, PLA2R1, YTHDC1, CPM, CA5A, ANXA11, SLC5A4, CCN4, MSR1, LINC01558, GNGT2, DEFA3, ALOX5AP, GK5, ENTPD1, EVI2B, STAT6,
LOXHD1, SLC6A1, NDUFV3, HS1BP3, USP34, GPATCH4, UBL4B, OR4K1, SLC4A11, MYOF, ATP5ME, LOC51145, SHE, TCEANC2, ELF1, SLCO6A1, IFI16, LSR, EHD2, CYBB, UACA, CLDN11, IQCF6, COL3A1, MAP4,
TMEM132C, MOB3C, OR8U3, TRAF3IP3, ADGRA2, ITGB7, SLC7A11, UTRN, LGALS1, TBX3, KDR, COL8A1, SRPX2, IFITM3, EPB41L2, BATF, TPM1, SMAGP, APOBEC3H, PPIC, SLC49A3, COL1A2, MRPL27, CC2D2B, DENND2D,
LOC100130938, LOC100288860, MUSTN1, CRIP1, KANK4, TGFB3, TOR4A, P3H3, GALR2, LOC389033, PTGDR, PGF, TSPAN15, SASH3, CTSC, NBPF15, NBPF3, GPRC5C, DUSP1, ANP32AP1, PRRX2, RNASET2, CLEC2B, PXDN, LST1,
HLA-J, IGFBP4, TIPE2, H2BC12, FOXF1, OLFML2A, ABHD5, CKM, LINC02381, GAST, GPIHBP1, CCDC3, PTGDS, SRPX, LOC643441, ROR1, FRZB, GUCY2D, C1QTNF6, PLEKHF1, HNRNPA3, ARSF, ARHGEF35, DEFB132, COL5A2,
GNGT1, CAVIN2, CLIC3, OS9, ADAM15, LAMC3, CAVIN1, STARD7-AS1, LINC02873, BLVRB, DEGS1, SLCO2B1, SH2B3, COLEC11, FABP4, LRRC32, MXRA8, TAGLN2, PLEKHH1, UAP1L1, OAZ2, MRO, IFNAR1, CCND1, PEBP4,
ITGBL1, LRRC17, RNASEL, CMBL, C9orf43, ASPN, PGM5, S100A9, PYCARD, MSX1, TWIST1, RABGAP1L, CCL19, MED21, PDGFRL, PLS3, NXN, GATA6, SLC2A12, TP63, DNASE1L3, ID3, ACSL5, OLFML2B, MTURN,
HEY2, UGT2B11, ZNF41, RAB34, APOH, IFI27, SIGLEC11, CRYBA4, HLA-DMB, ELOVL1, COL6A2, MATN2, CDK11B, PTH1R, SLC6A20, F5, CD180, CD36, ARHGAP11B, MSRB3, RNASE7, H19, CD302, CD163L1, SLC25A3,
GOPC, BMP3, ARSI, PCDHGB6, OMD, SERPINB1, B2M, EGR2, ACTA2, CYP27A1, MAP4K2, CLEC1B, MS4A6A, EPSTI1, TMBIM1, MYH9, DHX57, LMO2, HOXD12, CTDSPL, CHAF1A, NES, HLA-C, IER2, CYP3A7,
KDELR2, CKMT2, CD109, LAMB1, GOLGA8J, MEOX2, ALDH1A3, FES, GLT8D2, P3H1, HMGN5, ANGPTL5, PRDM6, CLDN7, HDAC4, MMRN2, ACSM5, SLC4A1, IGFBP7, CD9, TCP11L2, DIPK2B, CD164, TRAK2, LCP2,
SPX, CSTA, PAPLN, UTP11, AIF1, OR6C75, SRD5A3, DDR2, LAMA4, IRAG1, NR3C1, ATP5PF, CRABP2, F13A1, SP2, CCL14, TNS2, IL4R, TAS2R7, CASTOR1, TFF3, TSPAN31, TPGS2, SYNGR2, WDR86-AS1,
LTB, CRYBB1, ARFGEF2, GPNMB, DLX1, CD33, PRND, GJC3, CPZ, BST1, NFE2, VSIG2, LEP, SCLT1, SELP, ITGA1, SP100, TMC8, SLCO1B7, TGM6, CEP164, PGC, LAMC1, SNAI2, NBPF10,
RGS10, ATG7, CD70, DSG2, PEAR1, TXNDC5, SOX7, B3GNT9, TMPRSS15, GALM, HAVCR2, FIRRE, DSG1, PSMA8, ITGA8, ZNF275, TMEM100, PIDD1, XAF1, PLOD1, COBLL1, DESI1, PLAC8, NANOGNB, SAMD9,
GOLGA2P3Y, C22orf31, SLFN14, CD1A, NMI, APOBEC3G, CDRT4, AUP1, PLEK, VSIG4, RUNX1, NAALADL1, FGD5, H4C12, SLC25A43, SLC26A6, TSR1, ZNF765, GBP3, SLC15A3, LIMS1, SOX2-OT, OLFM4, RPL11, ZBTB16,
ZNF326, C1orf162, KIAA1210, C2orf76, H3-3B, AOX1, CXCL8, PPM1L, MGP, CTSS, MPEG1, MYEF2, ERMN, GJA3, CSF2RA, FGD6, MYH7B, DAPK1, ITGA11, C8A, RHBDF2, CLC, LIMA1, TRAF5, SLC25A16,
SLC6A4, TMEM243, HERPUD1, LTC4S, SLC13A4, CCR1, WNT9A, KRT16P2, ACVRL1, IQSEC1, ANP32D, CARD17P, CRYBG1, NPC2, LMCD1, TGFBI, C1QTNF2, MYO5C, TRPC6, MAGEB3, TTN, MMP9, NKG7, YIF1A, SLC46A3,
MS4A7, KLHL17, PURB, APOBEC4, WNK4, ANGPT2, IL24, NOP10, SYCP2, OR8K1, CYP1B1, WAC-AS1, ARSB, PSMB4, PCDH12, KRR1, AGPAT2, NUP210L, ABCB4, ARHGAP6, LEPR, CARD16, PIP5K1B, ERMP1, ANP32B,
ARL4A, DPEP2, IGF2, MCAM, LINC00312, ATP6V0E2-AS1, SNED1, SPCS3, OLAH, H2BC3, PSMB9, TCEA3, SLC1A7, HLA-DQA1, PTPN6, CILK1, RASEF, DKK2, TAGAP, FOS, C2, FMOD, FCSK, BMP4, PSMC3IP,
LINC00543, COA8, ST3GAL4, RHOJ, SLC16A12, PAFAH1B2, MRPL36, ABCB1, CEACAM6, GLTP, MYL12A, CFI, SYNGR1, LOC100240735, PGCKA1, TNNT3, ANXA2, TNFAIP3, SLC6A12, MMP14, TCF15, SNF8, PPP1R3B, STS, SNX2,
RGS18, HLA-G, EIF4E2, FITM2, MAPK1, BCL2L1, CLEC14A, COL12A1, CELA1, KLF6, TAPT1-AS1, C1R, ANXA1, CDC42EP5, MGC24103, TARP, ANXA4, NOSTRIN, RNASE10, IGSF6, TCEAL4, ID1, CLIC4, GPX1, ITIH2,
HID1, H4C11, ARHGAP25, JTB, FCN1, PARP12, HBZ, COL5A1, FILIP1L, NPPA, GBP5, KLRC3, BMS1P20, AVP, PRORP, CTSH, PMS2P10, GSDMD, CSF1R, PLBD1, APOBEC3F, CFP, PLAAT4, FERMT1, CAV3,
RBP7, SPINK5, KCNQ1OT1, ADAP2, RNASE6, KNG1, SCPEP1, LIMS3, SLC26A7, CCDC68, CD53, THAP7-AS1, F10, PLSCR4, CNN2, CEMIP, TMEM64, HIGD1C, TCIRG1, UGT3A2, LRRC37A16P, TFEC, NTN4, RELB, BCAP31,
NDUFB8, TRABD2B, ODAD4, IL10, SPP1, ALPI, HBA2, CD209, GOLGB1, PAMR1, ARHGAP11A, NDUFA2, LY86, COL13A1, HBD, RAG1, HBM, RBBP4P1, AKAP5, IL23A, SLC16A6, DLX6-AS1, DPPA3P2, ERAP2, EMP3,
SLC38A4, MYOM1, MERTK, LPP, ICAM3, ANKRD36BP1, HPGD, TPCN2, SP5, XPNPEP2, PDE8A, MICOS10, ENO4, CXCL1, KLRB1, ARFIP1, RTP4, SLC16A6P1, H3-5, RCN3, TLR1, CTBS, ALDH1A1, SEC61G, CXCR2,
MMP2, PTPN11, MARCO, ATP10A, LRRC39, REPS2, TMEM123, NHLRC4, WDR86, FAM43A, MTR, GBP7, CALML5, KCNJ2, BST2, TDRP, TMEM170A, EXOC3L1, COL15A1, HLA-L, PLAAT3, SFTA1P, ALAS2, FKBP11, GPX8,
SUSD2, CCDC178, PCDHGA12, ALX3, EML4, BLNK, RHOC, SAMM50, INTS9, LILRB1, GHITM, RAB32, DCN, SELENOP, MAGEB16, IFITM4P, HCST, DYSF, CREG1, SBSPON, ATL3, CFAP299, SLC66A3, RNF20, ABCC13,
TMEM35B, ARNT2, HMGB4, ZNF107, GYPA, YIPF7, GXYLT2, FNDC1, CCDC88A, MRPL43, CRIPTO3, AKR1C6P, SUPT4H1, LOC441601, EFNA2, EIF5B, NCF4, BICC1, TTLL13, AHNAK, CALU, PLTP, CYBA, LOC388242, PMP22,
GPX1P1, COL18A1, MAGED2, PMS2P2, TPBG, WRAP73, GTF2H1, TENT2, SNX12, ATF3, TLCD2, MIR7-3HG, IRF1, XCL1, INF2, GLI4, NOAZFP, DSC1, ARHGAP1, LILRB5, MRGPRE, SCGB1D1, ZNF664, ACAD11, CMTM3,
SEPTIN6, FKBP5, ANP32CP, GOSR2, BATF2, TRPV1, KLKB1, COL21A1, LIPA, TMEM176B, LOC642943, LY6K, TENT5C, LAYN, ADAMTS1, LAPTM5, GP5, SLC40A1, OR2AK2, MED4, SFT2D2, ACSS3, AP5M1, TMEM176A, ARHGAP30,
SPRYD4, HSPB2, H1-6, UNC80, REX1BD, SEPTIN12, LARP6, COL4A2, HBB, DLX2, KCNS3, SLC12A2, CALD1, MOV10, UBAC2-AS1, NPL, SLC8B1, FKBP7, KLRC1, TBC1D2, LINC01556, GGTA1P, COX7B, CXCL2, FLJ38668,
FOXN3-AS1, SLC35G4, AFAP1L2, VASP, STAT3, MALL, UQCC5, EPB41L5, PABPC4L, OAS2, SERTAD3, SCGB1D2, DPH3P1, HOXD1, ITIH3, AP1S2, TBXAS1, EMC3, GLB1, EPHA5, CDC26, UCP1, KLRC2, TACC1, CD52,
BCL2L12, NCF1C, IL11RA, NUP43, DOCK8, TRIM8, ITGA4, GRN, ARHGDIB, CHRNE, FYB1, XIRP2, NECTIN2, STX3, RECK, GRK7, BORCS8, TEX14, JAK2, HEMGN, GPR34, DUSP11, ARHGAP45, RNF152, CA7,
MYO1A, KCNE3, FGD3, DEFB1, WFIKKN2, SNTA1, RBM12, VGLL3, CDYL, TMEM220, LAMB2, UNC93B1, GYPB, TGS1, HBA1, ENPP2, TMEM45A, REEP3, PKD1L2, ARL6IP4, LAMTOR5, DCDC2, ESYT2, GPX7, SQOR,
NDUFB7, CABS1, FUOM, NDUFA9, WNT2B, RIGI, ERICH4, IFNL1, BMS1P1, POLR2G, NFATC1, FIBCD1, GJA1, TBC1D10C, ZAP70, CPD, P4HA3, ITGAL, GSTZ1, PDZRN3, PXDNL, SERPINF1, GABPB2, SLC35E4, RBMS3,
RAC2, IL10RB-DT, KLRD1, VEGFC, FMO4, MCTP2, BNC2, LLGL2, MX1, CAPZB, APOL6, TBC1D2B, EHF, FLT3LG, MBD2, MOB1B, CPQ, CAPN8, KCNT1, FAM107A, PATL1, IL22RA1, MPP1, LOC79999, TMEM59,
SPARC, CASP1, ANXA2P3, HYI, SLC41A1, FOXQ1, EIF1, RAD54L2, LRRC70, TMEM174, ESX1, TMTC4, NOC2L, GAD1, PYGL, PVALB, GPER1, SFTPB, ADAM32, HLA-DRA, DCTD, MIER3, ARHGAP42, COX6B1, FAM114A1,
SLC38A6, SERTAD1, FBXW10B, IL18, ANO1, TMPRSS9, RTTN, CALCRL, RPL12, PIEZO1, AADAC, DLGAP2, IVL, EOGT, CALHM2, C1QTNF12, TRMT13, TMEM263, SIL1, TIMP1, HIBADH, GLUL, CLDN17, MYO19, ANXA6,
AVEN, POLR2M, OR10G8, VOPP1, INPP5D, NEXN, ULK4, MGMT, ADORA2B, CHST7, SPPL2A, PNRC1, WWTR1, SPTLC3, ST7L, ZNF91, FOXI2, MLN, ANXA2P1, MS4A14, RPS20, DCAF12, HLF, PCDHGC3, USP12,
EIF1P3, PNOC, SMARCC1, CUL4B, SVEP1, LINC01116, NEK9, TM9SF1, NCF1, MYO3B, IRAK3, CLIC6, STMP1, LOC442113, TMEM14C, ETV2, SAMD9L, ANKRD13A, NR3C2, SLC37A2, GALT, INSC, PYGM, ZNF880, KRT25,
VAV1, GPRC5B, TMEM39A, BTN3A2, LAMA1, SLC29A1, NOSIP, LRRN4CL, NEDD8, AQP8, NHEJ1, TNFSF8, KLF17P1, MXRA5, ACOX2, QPCTL, PABIR1, SSX2B, DMD, KASH5, ACY1, PET100, ARHGAP18, MYLK, SLC22A3,
PTPRR, CALB2, CH25H, SLC7A7, ANKRD31, CYB561A3, C1QB, CNN1, RANBP3L, ACKR3, PABPC5, IDI1, FZD10, RBPMS, DNAJC22, CYB5R2, ZNF655, FLJ11292, HSD17B10, FAM78A, LAPTM4A, RNF38, PPCDC, DDT, ENG,
POLE3, ARHGAP22, SH3D19, IL6R, ST8SIA5, RILP, CLDN2, MYO1B, SEC14L4, OR4C11, C2CD4B, LOC100128775, BMP2, TCEAL3, RRAD, LEF1, TRPM6, PMS2P4, C9orf152, NGFR, DMRT3, HOXB2, PZP, IGIP, LAIR1,
C1QC, ROMO1, IAH1, TESC, H3C15, QRFPR, OR12D3, PRCP, MRPL22, HMCN1, EDN2, PLAT, ELOVL3, IKBKE, DLX5, SLTM, AMBP, RPL13AP6, TXNDC16, PFDN5, PRKCH, CEBPD, FGF23, NKD1, MPO,
MDM4, DCX, RAMP2-AS1, AGTR1, VAMP8, ST7-OT3, EBF3, CD63, SMOX, TEX15, C1orf35, CHCHD7, GPR146, TMA7, HMGCL, NDUFA13, NAA50, ARRDC2, ZNF681, TJP1, HEXIM1, PXDC1, H2BC15, MPV17L, LBP,
MARVELD3, BIN2, VPS37A, LOC727820, TEX36-AS1, TWIST2, CYP3A5, LY75, RAB30, FASTKD5, TLR2, IL13RA1, CCN3, ZNF85, COLGALT1, FCAR, DNASE2B, GNMT, ETV3
